# increased lung weight

Organism: Mus musculus (genes given as human orthologs)
Source: Harmonizome dataset MPO Gene-Phenotype Associations
Set type: phenotype
Association: gene-phenotype associations from phenotyping studies of knockout mice
Measurement: association by various assays depending on phenotype

greater than average weight of the lung (Mammalian Phenotype Ontology, MP_0005630)

Genes (21):
- ACE2 (angiotensin converting enzyme 2)
- ADGRF5 (adhesion G protein-coupled receptor F5)
- CSRP3 (cysteine and glycine rich protein 3)
- GPC3 (glypican 3)
- GPI (glucose-6-phosphate isomerase)
- GRB10 (growth factor receptor bound protein 10)
- HEY2 (hes related family bHLH transcription factor with YRPW motif 2)
- HSPB8 (heat shock protein family B (small) member 8)
- KIFAP3 (kinesin associated protein 3)
- KLF3 (KLF transcription factor 3)
- LDHA (lactate dehydrogenase A)
- NEK6 (NIMA related kinase 6)
- NFE2L2 (NFE2 like bZIP transcription factor 2)
- NPC1 (NPC intracellular cholesterol transporter 1)
- NPC2 (NPC intracellular cholesterol transporter 2)
- NR3C1 (nuclear receptor subfamily 3 group C member 1)
- PPARGC1A (PPARG coactivator 1 alpha)
- PTGER4 (prostaglandin E receptor 4)
- SNORD50A (small nucleolar RNA, C/D box 50A)
- SNORD50B (small nucleolar RNA, C/D box 50B)
- SPP1 (secreted phosphoprotein 1)

Link: http://www.informatics.jax.org/searches/Phat.cgi?id=MP:0005630
